# GOBP_DENTINOGENESIS

Organism: Mus musculus
Source: MSigDB 2026.2.Mm, GO biological process

dentinogenesis

Members (6):
Camp Dspp Fam20c Serpine1 Smpd3 Tcirg1

Exact source: GO:0097187
